Organism: Danio rerio
Source: Alliance of Genome Resources disease annotations
Evidence codes: IEA electronic annotation

Associated genes (4):
- cct7 (chaperonin containing TCP1, subunit 7 (eta)): implicated via orthology, IEA based on CCT7 (Dme)
- hars (histidyl-tRNA synthetase): implicated via orthology, IEA based on hars-1 (Cel)
- cct5 (chaperonin containing TCP1, subunit 5 (epsilon)): implicated via orthology, IEA based on CCT5 (Dme)
- bace1 (beta-secretase 1): marker via orthology, IEA based on Bace1 (Rno)

Disease: sensory peripheral neuropathy
A neuropathy that involves damage to sensory nerves of the peripheral nervous system.
Identifier: DOID:2491
Synonyms: sensory neuropathy
Parent terms: is a polyneuropathy; is a neuropathy
